Organism: Homo sapiens
Source: miEAA, GO Annotations indirect mature

microRNAs (122):
- hsa-miR-1267
- hsa-miR-208a-3p
- hsa-miR-4268
- hsa-miR-5691
- hsa-miR-20b-5p
- hsa-miR-4321
- hsa-miR-302a-3p
- hsa-miR-6805-3p
- hsa-miR-4727-3p
- hsa-miR-520c-3p
- hsa-miR-520e-3p
- hsa-miR-6501-5p
- hsa-miR-4470
- hsa-miR-21-5p
- hsa-miR-3664-3p
- hsa-miR-5197-5p
- hsa-miR-4695-5p
- hsa-miR-520h
- hsa-miR-4708-5p
- hsa-miR-26b-5p
- hsa-miR-548e-5p
- hsa-miR-367-5p
- hsa-miR-3137
- hsa-miR-4304
- hsa-miR-106b-5p
- hsa-miR-5589-5p
- hsa-miR-520a-3p
- hsa-miR-7977
- hsa-miR-3143
- hsa-miR-6793-3p
- hsa-miR-6778-3p
- hsa-miR-6514-5p
- hsa-miR-4309
- hsa-miR-192-5p
- hsa-miR-302c-5p
- hsa-miR-619-5p
- hsa-miR-3646
- hsa-miR-3617-5p
- hsa-miR-150-5p
- hsa-miR-4694-3p
- hsa-miR-4665-5p
- hsa-miR-7111-5p
- hsa-miR-96-5p
- hsa-miR-6736-3p
- hsa-miR-215-5p
- hsa-miR-4433a-3p
- hsa-miR-548c-3p
- hsa-miR-5010-5p
- hsa-miR-6510-5p
- hsa-miR-4723-5p
- hsa-miR-93-5p
- hsa-miR-340-3p
- hsa-miR-224-3p
- hsa-miR-520d-3p
- hsa-miR-6729-3p
- hsa-miR-520g-3p
- hsa-miR-222-3p
- hsa-miR-5588-3p
- hsa-miR-4525
- hsa-miR-302c-3p
- hsa-miR-149-5p
- hsa-miR-4770
- hsa-miR-4534
- hsa-miR-526b-3p
- hsa-miR-208b-3p
- hsa-miR-4267
- hsa-miR-4768-3p
- hsa-miR-519d-3p
- hsa-miR-6506-5p
- hsa-miR-4423-5p
- hsa-let-7e-5p
- hsa-miR-431-5p
- hsa-miR-129-5p
- hsa-miR-8082
- hsa-miR-221-3p
- hsa-miR-5093
- hsa-miR-665
- hsa-miR-6869-5p
- hsa-miR-6870-5p
- hsa-miR-744-3p
- hsa-miR-892b
- hsa-miR-1275
- hsa-miR-499a-5p
- hsa-miR-5089-5p
- hsa-miR-520b-3p
- hsa-miR-373-3p
- hsa-miR-653-5p
- hsa-miR-6827-3p
- hsa-miR-877-5p
- hsa-miR-522-3p
- hsa-miR-5698
- hsa-miR-20b-3p
- hsa-miR-6088
- hsa-miR-4794
- hsa-miR-302b-3p
- hsa-miR-3198
- hsa-miR-744-5p
- hsa-miR-3194-3p
- hsa-miR-3154
- hsa-miR-128-3p
- hsa-miR-20a-5p
- hsa-miR-8055
- hsa-miR-512-3p
- hsa-miR-924
- hsa-miR-2114-5p
- hsa-miR-17-5p
- hsa-miR-143-3p
- hsa-miR-3658
- hsa-miR-1296-3p
- hsa-miR-302e
- hsa-miR-2392
- hsa-miR-186-3p
- hsa-miR-664a-5p
- hsa-miR-6787-3p
- hsa-miR-497-3p
- hsa-miR-4294
- hsa-miR-106a-5p
- hsa-miR-4731-5p
- hsa-miR-1289
- hsa-miR-302d-3p
- hsa-miR-641
- hsa-miR-372-3p

microRNA set: UBC13-MMS2 complex (GO:0031372)
